Organism: Caenorhabditis elegans
Source: WormBase phenotype annotations

Genes whose perturbation gives this phenotype (2):
- ceh-24 (Homeobox protein ceh-24): (allele) WBPaper00050847
- lgc-55 (Ligand-Gated ion Channel): (allele) WBPaper00039982

Phenotype: non-living barrier escape defective
Animals are less successful than controls in extracting themselves from mesh or other non-living obstructing obstacles.
Identifier: WBPhenotype:0002367
Parent terms: is a organism environmental stimulus response variant
